Organism: Homo sapiens
Source: ChEA3 tissue library, circulatory
Content: genes co-expressed with the factor in samples of this tissue

Co-expressed genes (300):
POLG, TBC1D16, GUCD1, ZNF74, USP22, BCR, AC093724.2, TECPR1, PPP1R26, ZNF71, MAP3K3, FES, TAOK2, FLII, VPS51, ZXDA, GTF3C1, FBH1, PPM1F, HIP1R, RBM15B, CTNNA1, STK11, SH3TC1, FBXL19,
ZNF792, HYAL2, KEAP1, PPP1R16B, ZNF282, NECAP2, ACVRL1, TRIM65, VPS18, RNF40, STK25, SMARCD2, FRAT2, AARS2, ZNF79, CLPB, DNAJC5, CASTOR2, STRIP1, SPTBN2, RGS3, RABEP2, UNC45A, ARMC5, THAP11,
KLHDC3, EXOC7, PCDH1, EPHB4, USP19, NUDCD3, SIPA1, NUMA1, FLNB, FRAT1, EGLN2, PLCB3, ZBTB17, TLE1, ZBTB42, MPST, ZNF646, EEF2, INTS5, TMEM250, SNAP47, CDK9, RBM10, AKT1, BLTP2,
VCP, GALK1, MMRN2, PPP4C, CERK, C20orf204, HTRA2, FSCN1, RP11-162P23.2, FAM53B, RHOB, EPHB2, CUL9, EHMT1, PFKL, RASIP1, PKN1, APBB1, CAVIN1, PNPLA6, EDC4, ATXN7L3, CYFIP1, VILL, THEM6,
PLCG1, TIGD5, NAGS, CORO1B, ZSCAN2, EHD4, DEAF1, DCHS1, BRF1, PHETA2, SCARF1, EHMT2, TRAF7, IP6K1, ME3, ARVCF, CABIN1, DOCK1, UNC13B, ESRRA, AFAP1L1, TDRD10, MMS19, ZNF346, TIE1,
DHX8, MUS81, WRNIP1, RNF31, BTBD6, DGKQ, KDM1A, CDC42BPB, CDH5, CLDN5, BCAR1, TOMM40L, TYK2, KHNYN, ZFTA, TSPAN15, UBTD1, ARHGEF37, HPS6, LZTR1, NISCH, ACTR1B, VOPP1, TNFRSF10C, GPR161,
DIDO1, BMP6, ZNF205, GSDMD, ESYT1, SPTAN1, CTD-2302E22.5, DBN1, CBX2, NINL, TNIP2, GRAP, ZNF672, AMBRA1, MAPK12, ZNF324B, DIPK1B, MAP3K11, LRRC8A, UPF1, SCRIB, ARHGEF18, GFOD2, COG4, GLYCTK,
NPLOC4, BRPF1, FAM43A, STX10, PWWP2B, KCTD15, STAT5B, PRKCH, DNM2, FBLIM1, MBTPS1, FAAP100, PEX10, TEAD2, FGD5, HAUS4, SPECC1L, LEMD2, MBD3, SND1, ECSIT, SHROOM2, PHRF1, CAMSAP1, TMEFF1,
STAB1, CHD3, GTPBP6, SLC45A3, CHMP7, SLC35E4, PLEKHG5, CTDP1, IRF2BP1, CACTIN, ETNK2, ADAM15, FOCAD, THSD7A, EIF4H, SOX17, GNA11, ZNF48, SH2D3C, AC104650.1, AC092835.2, TRIM47, TXNDC5, FADD, RFX5,
GBA2, FLNA, DUS3L, EIPR1, GBGT1, AP1B1, INTS1, FBXW5, DGCR2, TTC38, DHX30, CLCN4, GID8, RALGDS, PPP6R2, SUN2, MTCH1, PIM3, MDFI, DHX38, ARMC6, SMG5, LLGL1, THSD1, PACS2,
NOP9, FBXL14, RETREG2, DAPK3, RGS12, ZSCAN16, RHOBTB1, SLC43A1, GIMAP6, N4BP3, SENP3, KDM3B, PREX1, TGFBRAP1, KIF1C, PTCHD3P1, NOTCH1, LYL1, CARD10, MEX3D, CADPS2, BORCS6, TNFRSF10B, KIF26A, HERC2,
NRARP, MAN2C1, LY75-CD302, CPLANE2, FAM124B, TUBGCP2, DNAJC14, PRKAR1B, RP11-488L18.3, SLC26A1, BOK, MCM3AP, EDEM2, MTOR, SEMA6B, RTEL1, TBC1D22A, MYH9, DGKZ, CPSF1, RACK1, NOA1, PTTG1IP, MOV10L1, CDYL2

Transcription factor: ZBED1 (zinc finger BED-type containing 1)
